Organism: Homo sapiens
Source: Enrichr library HMDB Metabolites
Set type: enzymes and proteins linked to a metabolite
Resource: http://www.hmdb.ca/downloads

Genes (43):
- AGPAT1 (1-acylglycerol-3-phosphate O-acyltransferase 1)
- AGPAT2 (1-acylglycerol-3-phosphate O-acyltransferase 2)
- AGPAT3 (1-acylglycerol-3-phosphate O-acyltransferase 3)
- AGPAT4 (1-acylglycerol-3-phosphate O-acyltransferase 4)
- ATP10A (ATPase phospholipid transporting 10A (putative))
- ATP10B (ATPase phospholipid transporting 10B (putative))
- ATP10D (ATPase phospholipid transporting 10D (putative))
- ATP11A (ATPase phospholipid transporting 11A)
- ATP11B (ATPase phospholipid transporting 11B (putative))
- ATP11C (ATPase phospholipid transporting 11C (ATP11C blood group))
- ATP8A1 (ATPase phospholipid transporting 8A1)
- ATP8A2 (ATPase phospholipid transporting 8A2)
- ATP8B1 (ATPase phospholipid transporting 8B1)
- ATP8B2 (ATPase phospholipid transporting 8B2)
- ATP8B3 (ATPase phospholipid transporting 8B3)
- ATP8B4 (ATPase phospholipid transporting 8B4 (putative))
- ATP9A (ATPase phospholipid transporting 9A)
- CDS1 (CDP-diacylglycerol synthase 1)
- CDS2 (CDP-diacylglycerol synthase 2)
- DDHD1 (DDHD domain containing 1)
- DGKA (diacylglycerol kinase alpha)
- DGKB (diacylglycerol kinase beta)
- DGKD (diacylglycerol kinase delta)
- DGKE (diacylglycerol kinase epsilon)
- DGKH (diacylglycerol kinase eta)
- DGKI (diacylglycerol kinase iota)
- DGKQ (diacylglycerol kinase theta)
- DGKZ (diacylglycerol kinase zeta)
- GPAT4 (glycerol-3-phosphate acyltransferase 4)
- GPLD1 (glycosylphosphatidylinositol specific phospholipase D1)
- LCLAT1 (lysocardiolipin acyltransferase 1)
- LIPH (lipase H)
- LIPI (lipase I)
- PLD2 (phospholipase D2)
- PLPP1 (phospholipid phosphatase 1)
- PLPP2 (phospholipid phosphatase 2)
- PLPP3 (phospholipid phosphatase 3)
- PLPP4 (phospholipid phosphatase 4)
- PLPP5 (phospholipid phosphatase 5)
- PLPP6 (phospholipid phosphatase 6)
- PLPP7 (phospholipid phosphatase 7 (inactive))
- PLPPR4 (phospholipid phosphatase related 4)
- PLTP (phospholipid transfer protein)

Gene set: PA(16:0/16:0) (HMDB00674)
